Organism: Homo sapiens
Source: miEAA, NPInter mature

microRNAs (34):
hsa-miR-656-3p, hsa-miR-3127-5p, hsa-miR-147a, hsa-miR-3160-3p, hsa-miR-323b-3p, hsa-miR-142-3p, hsa-miR-548u, hsa-miR-922, hsa-miR-605-5p, hsa-miR-18a-3p, hsa-miR-125a-3p, hsa-miR-324-3p, hsa-miR-455-3p, hsa-miR-365a-3p, hsa-miR-3194-5p, hsa-miR-488-3p, hsa-miR-18b-3p, hsa-miR-1294, hsa-miR-3125, hsa-miR-3155a, hsa-miR-484, hsa-miR-16-1-3p, hsa-miR-877-3p, hsa-miR-340-3p, hsa-miR-34b-3p,
hsa-miR-576-3p, hsa-miR-192-3p, hsa-miR-591, hsa-miR-596, hsa-miR-3145-3p, hsa-miR-223-3p, hsa-miR-3163, hsa-miR-6835-3p, hsa-miR-452-3p

microRNA set: TMEM130
